Organism: Mus musculus
Source: Enrichr library Allen Brain Atlas 10x scRNA 2021
Set type: marker genes of a cell type
Resource: https://portal.brain-map.org/

Up-regulated or higher (138):
- 2810001G20Rik (RIKEN cDNA 2810001G20 gene)
- Adarb1 (adenosine deaminase, RNA-specific, B1)
- Adcyap1r1 (adenylate cyclase activating polypeptide 1 receptor 1)
- Ahsa2 (AHA1, activator of heat shock protein ATPase 2)
- Ankrd50 (ankyrin repeat domain 50)
- Ap4s1 (adaptor-related protein complex AP-4, sigma 1)
- Bnip3 (BCL2/adenovirus E1B interacting protein 3)
- C1galt1 (core 1 synthase, glycoprotein-N-acetylgalactosamine 3-beta-galactosyltransferase, 1)
- Cacng4 (calcium channel, voltage-dependent, gamma subunit 4)
- Cars1 (cysteinyl-tRNA synthetase 1)
- Ccdc82 (coiled-coil domain containing 82)
- Cdv3 (carnitine deficiency-associated gene expressed in ventricle 3)
- Celf6 (CUGBP, Elav-like family member 6)
- Cers5 (ceramide synthase 5)
- Cfap36 (cilia and flagella associated protein 36)
- Cited2 (Cbp/p300-interacting transactivator, with Glu/Asp-rich carboxy-terminal domain, 2)
- Coprs (coordinator of PRMT5, differentiation stimulator)
- Csdc2 (cold shock domain containing C2, RNA binding)
- Dclk2 (doublecortin-like kinase 2)
- Ddit3 (DNA-damage inducible transcript 3)
- Dennd2a (DENN domain containing 2A)
- Hrh2 (histamine receptor H2)
- Dhx32 (DEAH-box helicase 32 (putative))
- Dlx2 (distal-less homeobox 2)
- Dnajc8 (DnaJ heat shock protein family (Hsp40) member C8)
- Dpysl4 (dihydropyrimidinase-like 4)
- Dpysl5 (dihydropyrimidinase-like 5)
- Eif2s3x (eukaryotic translation initiation factor 2, subunit 3, structural gene X-linked)
- Eif3e (eukaryotic translation initiation factor 3, subunit E)
- Eif4ebp2 (eukaryotic translation initiation factor 4E binding protein 2)
- Eif5a2 (eukaryotic translation initiation factor 5A2)
- Ell2 (elongation factor for RNA polymerase II 2)
- Endod1 (endonuclease domain containing 1)
- Enho (energy homeostasis associated)
- Eps8 (EGFR pathway substrate 8)
- Erbin (Erbb2 interacting protein)
- Fam20c (FAM20C, golgi associated secretory pathway kinase)
- Fchsd2 (FCH and double SH3 domains 2)
- Fgf1 (fibroblast growth factor 1)
- Fndc3a (fibronectin type III domain containing 3A)
- Gab2 (growth factor receptor bound protein 2-associated protein 2)
- Gemin7 (gem nuclear organelle associated protein 7)
- Gfpt1 (glutamine fructose-6-phosphate transaminase 1)
- Ggct (gamma-glutamyl cyclotransferase)
- Ghr (growth hormone receptor)
- Gm29514 (predicted gene 29514)
- Gng4 (guanine nucleotide binding protein (G protein), gamma 4)
- Grb10 (growth factor receptor bound protein 10)
- Hapstr1 (HUWE1 associated protein modifying stress responses)
- Hcfc1r1 (host cell factor C1 regulator 1 (XPO1-dependent))
- Hipk2 (homeodomain interacting protein kinase 2)
- Hmbox1 (homeobox containing 1)
- Hpf1 (histone PARylation factor 1)
- Ip6k2 (inositol hexaphosphate kinase 2)
- Itsn1 (intersectin 1 (SH3 domain protein 1A))
- Kazn (kazrin, periplakin interacting protein)
- Lamtor4 (late endosomal/lysosomal adaptor, MAPK and MTOR activator 4)
- Larp1b (La ribonucleoprotein 1B)
- Lix1 (limb and CNS expressed 1)
- Lpcat1 (lysophosphatidylcholine acyltransferase 1)
- Lrrc58 (leucine rich repeat containing 58)
- Macroh2a1 (macroH2A.1 histone)
- Mamld1 (mastermind-like domain containing 1)
- Marchf3 (membrane associated ring-CH-type finger 3)
- Mblac2 (metallo-beta-lactamase domain containing 2)
- Mcmbp (minichromosome maintenance complex binding protein)
- Metap1d (methionyl aminopeptidase type 1D (mitochondrial))
- Metap2 (methionine aminopeptidase 2)
- Mgat5b (mannoside acetylglucosaminyltransferase 5, isoenzyme B)
- Mir670hg (MIR670 host gene (non-protein coding))
- Mirg (miRNA containing gene)
- Mrpl13 (mitochondrial ribosomal protein L13)
- Mrpl45 (mitochondrial ribosomal protein L45)
- Mtss2 (MTSS I-BAR domain containing 2)
- Naf1 (nuclear assembly factor 1 ribonucleoprotein)
- Ndufa11 (NADH:ubiquinone oxidoreductase subunit A11)
- Ngrn (neugrin, neurite outgrowth associated)
- Npy1r (neuropeptide Y receptor Y1)
- Nudc (nudC nuclear distribution protein)
- Nudt11 (nudix hydrolase 11)
- Pdxk (pyridoxal (pyridoxine, vitamin B6) kinase)
- Pfdn4 (prefoldin 4)
- Phf8 (PHD finger protein 8)
- Pip4p2 (phosphatidylinositol-4,5-bisphosphate 4-phosphatase 2)
- Pja1 (praja ring finger ubiquitin ligase 1)
- Plppr1 (phospholipid phosphatase related 1)
- Ppp1r11 (protein phosphatase 1, regulatory inhibitor subunit 11)
- Prkar2b (protein kinase, cAMP dependent regulatory, type II beta)
- Prkd1 (protein kinase D1)
- Ptpn11 (protein tyrosine phosphatase, non-receptor type 11)
- Pxk (PX domain containing serine/threonine kinase)
- Rab10os (RAB10, member RAS oncogene family, opposite strand)
- Rab21 (RAB21, member RAS oncogene family)
- Rab39a (RAB39A, member RAS oncogene family)
- Ranbp1 (RAN binding protein 1)
- Rbm4b (RNA binding motif protein 4B)
- Rexo2 (RNA exonuclease 2)
- Rgmb (repulsive guidance molecule family member B)
- Rgs8 (regulator of G-protein signaling 8)
- Rnd2 (Rho family GTPase 2)
- Rpl36al (ribosomal protein L36A-like)
- Samd4 (sterile alpha motif domain containing 4)
- Sarnp (SAP domain containing ribonucleoprotein)
- Scg3 (secretogranin III)
- Sfxn1 (sideroflexin 1)
- Slc7a1 (solute carrier family 7 (cationic amino acid transporter, y+ system), member 1)
- Smim30 (small integral membrane protein 30)
- Snrk (SNF related kinase)
- Snrpa1 (small nuclear ribonucleoprotein polypeptide A')
- Socs5 (suppressor of cytokine signaling 5)
- Sorcs2 (sortilin-related VPS10 domain containing receptor 2)
- Spcs2 (signal peptidase complex subunit 2 homolog (S. cerevisiae))
- St7 (suppression of tumorigenicity 7)
- Stip1 (stress-induced phosphoprotein 1)
- Stk11 (serine/threonine kinase 11)
- Stk32c (serine/threonine kinase 32C)
- Syf2 (SYF2 homolog, RNA splicing factor (S. cerevisiae))
- Tbc1d9 (TBC1 domain family, member 9)
- Tbl1x (transducin beta like 1 X-linked)
- Tmed4 (transmembrane p24 trafficking protein 4)
- Tmem126a (transmembrane protein 126A)
- Tmem160 (transmembrane protein 160)
- Tmx3 (thioredoxin-related transmembrane protein 3)
- Tnks (tankyrase, TRF1-interacting ankyrin-related ADP-ribose polymerase)
- Trir (telomerase RNA component interacting RNase)
- Trmt112 (tRNA methyltransferase 11-2)
- Ttc33 (tetratricopeptide repeat domain 33)
- Tut4 (terminal uridylyl transferase 4)
- U2af1 (U2 small nuclear ribonucleoprotein auxiliary factor (U2AF) 1)
- Ubr5 (ubiquitin protein ligase E3 component n-recognin 5)
- Uhrf2 (ubiquitin-like, containing PHD and RING finger domains 2)
- Uri1 (URI1, prefoldin-like chaperone)
- Vat1 (vesicle amine transport 1)
- Vezf1 (vascular endothelial zinc finger 1)
- Vldlr (very low density lipoprotein receptor)
- Yjefn3 (YjeF N-terminal domain containing 3)
- Zfp512 (zinc finger protein 512)
- Zhx3 (zinc fingers and homeoboxes 3)

Down-regulated or lower (19):
5730522E02Rik, Adcy1, Baiap2, Cacna1a, Cap2, Dgki, Gabra1, Gria3, Grin2a, Nell2, Phf24, Prickle1, Ptk2b, Rgs7, Rimbp2, Gda, Slc8a1, Sv2b, Tnr

Gene set: Mouse 35 Sncg
